# Posterolateral diaphragmatic hernia

Organism: Homo sapiens
Source: Human Phenotype Ontology gene annotations

A posterolateral defect in the diaphragm, commonly referred to as a Bochdalek hernia, which is often accompanied by herniation of the stomach, intestines, liver, and/or spleen into the chest cavity.

Genes with this phenotype in their diseases (3):
- WT1 (WT1 transcription factor): Denys-Drash syndrome (OMIM:194080, 1/1)
- EFEMP1 (EGF-like fibulin extracellular matrix protein 1): cutis laxa, autosomal recessive, type 1d (OMIM:620780, 1/2)
- LTBP4 (latent transforming growth factor beta binding protein 4): cutis laxa with severe pulmonary, gastrointestinal and urinary anomalies (OMIM:613177, 1/4)

Identifier: HP:0025193
Synonyms: Bochdalek hernia
Parent terms: is a Congenital diaphragmatic hernia
